frizzled binding
Xenopus laevis, Gene Ontology annotations

Binding to a frizzled (fz) receptor.

Identifier: GO:0005109
Synonyms: fz binding
Parent terms: is a G protein-coupled receptor binding
Aspect: molecular function
Evidence codes: IEA electronic annotation; IPI physical interaction; TAS traceable author statement

Genes annotated directly (7):
- ndp.L (norrin cystine knot growth factor NDP L homeolog): enables, IEA
- ndp.S (norrin cystine knot growth factor NDP S homeolog): enables, IEA
- ryk.S (receptor like tyrosine kinase S homeolog): enables, TAS PMID:20004982
- sdc4.L (syndecan 4 L homeolog): enables, IPI with fzd7.L PMID:16604063
- sdc4.S (syndecan 4 S homeolog): enables, IPI with fzd7.L PMID:16604063
- wnt11b.L (wingless-type MMTV integration site family, member 11B L homeolog): enables, IPI with fzd7.L PMID:10862746; IPI with fzd7.L PMID:16274967
- wnt8a.L (Wnt family member 8A L homeolog): enables, IPI with UniProtKB:Q61091 PMID:11357136; IPI with UniProtKB:Q61091 PMID:22653731
